Organism: Homo sapiens
Source: DISEASES (Jensen lab), knowledge channel; confidence from 1 to 5

Genes annotated directly (5):
- FGFR2 (fibroblast growth factor receptor 2): confidence 5, MedlinePlus | confidence 4, UniProtKB-KW
- TCOF1 (treacle ribosome biogenesis factor 1): confidence 5, MedlinePlus
- POLR1C (RNA polymerase I and III subunit C): confidence 5, MedlinePlus
- POLR1D (RNA polymerase I and III subunit D): confidence 5, MedlinePlus
- FGFR3 (fibroblast growth factor receptor 3): confidence 5, MedlinePlus | confidence 4, UniProtKB-KW

Genes annotated directly: confidence 4, UniProtKB-KW (24):
ASXL1, RAB23, RECQL4, TCF12, CYP26B1, POR, PPP3CA, ZIC1, SMAD6, FGFR1, TWIST1, SKI, SEC24D, MSX2, ERF, IL11RA, EFNB1, MEGF8, P4HB, CD96, ALX4, TGFBR1, TGFBR2, FREM1

Term: ICD10:Q75
